GO term: methionine import across plasma membrane
Species: Candida tropicalis MYA-3404
Database: Gene Ontology annotations
Description: The directed movement of methionine from outside of a cell, across the plasma membrane and into the cytosol.
Identifier: GO:1903692
Synonyms: methionine import into cell
Parent terms: is a methionine transport; is a amino acid import across plasma membrane; is a carboxylic acid transmembrane transport
Aspect: biological process
Evidence codes: IEA electronic annotation

Genes annotated directly (1):
- MUP1 (Mup1p): acts upstream of or within, IEA
